# Diamond-Blackfan anemia 17

Organism: Rattus norvegicus
Source: Rat Genome Database disease ontology annotations
Evidence codes: ISO sequence orthology

A Diamond-Blackfan anemia that has material basis in heterozygous mutation in the RPS27 gene on chromosome 1q21.3.

Genes annotated directly (1):
- Rps27 (ribosomal protein S27): ISO from OMIM; ISO from ClinVar PMID:25741868

Identifier: DOID:0111880
Synonyms: DBA17; RPS27-RELATED CONDITION; RPS27-related Diamond-Blackfan anemia
Parent terms: is a autosomal dominant disease; is a Diamond-Blackfan anemia
